histone H4K8 acetyltransferase activity
Xenopus tropicalis, Gene Ontology annotations

Catalysis of the reaction: acetyl-CoA + histone H4 L-lysine (position 8) = CoA + histone H4 N6-acetyl-L-lysine (position 8).

Identifier: GO:0043996
Synonyms: histone acetylase activity (H4-K8 specific); histone acetyltransferase activity (H4-K8 specific); histone lysine N-acetyltransferase activity (H4-K8 specific)
Parent terms: is a histone H4 acetyltransferase activity
Aspect: molecular function
Evidence codes: ISS sequence or structural similarity

Genes annotated directly (1):
- meaf6 (MYST/Esa1-associated factor 6): contributes to, ISS
